PMC7232014 F1
Homo sapiens, Enrichr library PFOCR Pathways 2023

Study: PMC7232014
Set type: genes read from a pathway figure of a published paper
Resource: https://pfocr.wikipathways.org/

Genes (9):
- ATG101 (autophagy related 101)
- ATG13 (autophagy related 13)
- ATG14 (autophagy related 14)
- GABARAP (GABA type A receptor-associated protein)
- MTOR (mechanistic target of rapamycin kinase)
- RHEB (Ras homolog, mTORC1 binding)
- SNX14 (sorting nexin 14)
- TECPR2 (tectonin beta-propeller repeat containing 2)
- TSC2 (TSC complex subunit 2)
